non-myelinating schwann cell
Homo sapiens, Harmonizome dataset TISSUES Text-mining Tissue Protein Expression Evidence Scores

A variety of glial cell that keep unmyelinated peripheral nerve fibres alive. (BRENDA Tissue and Enzyme Source Ontology, BTO_0004997)

Set type: tissue
Association: protein-tissue associations from automated text-mining of biomedical literature
Measurement: association by text-mining

Genes (129):
POU3F1, MPZ, MAG, NGFR, SCN7A, SOX10, PMP22, NAALADL1, SLC25A37, MBP, RHOU, PRX, EGR2, B3GAT1, NINJ1, SCN8A, PAX3, ADGRG6, WDR5, NRG1, GJC2, MAL, NCAM1, NFATC4, EGR4,
ITPR2, SCN3A, GALC, IL6R, ERBB3, DHH, EDNRB, OLIG1, FABP7, ENTPD2, NEFL, GDNF, HGFAC, NRCAM, NF1, PRKD1, SOX2, UTRN, ITPR3, CNP, GFAP, NTSR1, GJD2, CDH2, KCNA5,
TNC, L1CAM, PLP1, EDNRA, GJB1, ITPR1, PAH, CD44, S100A4, ATF3, ZNF185, RAB3C, P2RY2, NES, NGF, EPB41L2, ERBB2, NRG2, GDI2, PDGFRB, RAB3B, CD9, PDIA3, DLG1, RAB3A,
RAP2B, RAB1B, SAR1A, ARF3, ERBB4, LGALS1, CXCL5, ATIC, CNTF, CCND1, GAL3ST1, CP, PTOV1, HIF1A, EGR3, FXN, PSAP, SMUG1, CTF1, CDKN1B, PCNA, CADM4, FTL, CD200, FTH1,
MMP2, NTF3, NOS2, MMP9, CYCS, PDGFB, CALCA, ARSA, STAT1, NF2, FOSL1, TAC1, NCOA1, SORD, CBR3, BDNF, IGF1, PI3, GNAS, FGF4, AREG, FERMT2, FOSB, KITLG, TYRO3,
MRAP, CREB1, HGF, MECOM
